serine-type carboxypeptidase activity
Arabidopsis thaliana, Gene Ontology annotations

Catalysis of the hydrolysis of a single C-terminal amino acid residue from the C-terminus of a polypeptide chain by a catalytic mechanism that involves a catalytic triad consisting of a serine nucleophile that is activated by a proton relay involving an acidic residue (e.g. aspartate or glutamate) and a basic residue (usually histidine).

Identifier: GO:0004185
Synonyms: serine carboxypeptidase activity
Parent terms: is a carboxypeptidase activity; is a serine-type exopeptidase activity
Aspect: molecular function
Evidence codes: IBA biological aspect of ancestor; IDA direct assay; IEA electronic annotation

Genes annotated directly (1):
- BRS1 (alpha/beta-Hydrolases superfamily protein): enables, IDA PMID:16123046; IEA; IBA

Genes annotated directly: enables, IEA; IBA (30):
AT3G56540, scpl22, scpl23, scpl25, scpl26, SCPL27, scpl28, scpl29, scpl30, scpl31, SCPL32, scpl33, SCPL34, scpl35, scpl36, scpl37, scpl38, scpl39, scpl40, scpl41, scpl42, SCPL43, scpl44, SCPL45, scpl46,
scpl47, scpl48, SCPL49, scpl50, SCPL51

Genes annotated directly: enables, IEA (23):
SCPL15, scpl5, scpl16, SCPL12, scpl3, scpl18, scpl10, SNG1, scpl20, scpl6, scpl1, AT5G22960, scpl17, SCPL19, scpl21, SCPL11, scpl14, SCPL7, SCPL13, scpl4, AT2G22960, SCPL9, scpl2
